Organism: Aspergillus nidulans FGSC A4
Source: Gene Ontology annotations
Aspect: molecular function
Evidence codes: IBA biological aspect of ancestor; IEA electronic annotation

Genes annotated directly (2):
- ANIA_04477 (putative amino acid transporter): enables, IEA
- ANIA_10338 (putative amino acid transporter): enables, IBA; IEA

GO term: L-histidine transmembrane transporter activity
Enables the transfer of L-histidine from one side of a membrane to the other. L-histidine is 2-amino-3-(1H-imidazol-4-yl)propanoic acid.
Identifier: GO:0005290
Parent terms: is a aromatic amino acid transmembrane transporter activity; is a basic amino acid transmembrane transporter activity; is a L-amino acid transmembrane transporter activity; is a azole transmembrane transporter activity
